Organism: Mus musculus
Source: MouseCyc, ConsensusPathDB

Genes (12):
Bcat1, Ivd, Mccc1, Bckdhb, Dbt, Hmgcl, Dld, Hmgcll1, Mccc2, Bckdha, Auh, Bcat2

Pathway: Leucine Catabolism
